Guanosine 5'-O-(3-Thiotriphosphate)
Homo sapiens, Harmonizome dataset CTD Gene-Chemical Interactions

Link: http://ctdbase.org/detail.go?type=chem&acc=D016244
Set type: chemical
Association: gene-chemical associations by manual literature curation
Measurement: association by literature curation

Genes (10):
HRH4 GPR55 TRPC6 ROCK2 RAC1 OPRM1 ADORA2A RHOA PLCB1 GNA13
